Organism: Homo sapiens
Source: DisGeNET, all sources
Class: Finding

Score 0.1 to 0.3 (35):
- C1QA (complement C1q A chain)
- C1R (complement C1r)
- CASR (calcium sensing receptor)
- COL1A1 (collagen type I alpha 1 chain)
- COL3A1 (collagen type III alpha 1 chain)
- COL5A1 (collagen type V alpha 1 chain)
- COL5A2 (collagen type V alpha 2 chain)
- GNA11 (G protein subunit alpha 11)
- HLA-B (major histocompatibility complex, class I, B)
- IL12B (interleukin 12B)
- IRAK1 (interleukin 1 receptor associated kinase 1)
- KCNQ2 (potassium voltage-gated channel subfamily Q member 2)
- KCNQ3 (potassium voltage-gated channel subfamily Q member 3)
- MT-CO1 (mitochondrially encoded cytochrome c oxidase I)
- MT-CO2 (mitochondrially encoded cytochrome c oxidase II)
- MT-CO3 (mitochondrially encoded cytochrome c oxidase III)
- MT-ND1 (mitochondrially encoded NADH dehydrogenase 1)
- MT-ND4 (mitochondrially encoded NADH dehydrogenase 4)
- MT-ND5 (mitochondrially encoded NADH dehydrogenase 5)
- MT-ND6 (mitochondrially encoded NADH dehydrogenase 6)
- MT-TF (mitochondrially encoded tRNA phenylalanine)
- MT-TH (mitochondrially encoded tRNA histidine)
- MT-TL1 (mitochondrially encoded tRNA leucine 1 (UUA/G))
- MT-TQ (mitochondrially encoded tRNA glutamine)
- MT-TS1 (mitochondrially encoded tRNA serine 1 (UCN))
- MT-TS2 (mitochondrially encoded tRNA serine 2 (AGU/C))
- MT-TW (mitochondrially encoded tRNA tryptophan)
- MYD88 (MYD88 innate immune signal transduction adaptor)
- SCN2A (sodium voltage-gated channel alpha subunit 2)
- SCN8A (sodium voltage-gated channel alpha subunit 8)
- SMARCB1 (SWI/SNF related BAF chromatin remodeling complex subunit B1)
- SPP1 (secreted phosphoprotein 1)
- STAT4 (signal transducer and activator of transcription 4)
- MLX (MAX dimerization protein MLX)
- PRRT2 (proline rich transmembrane protein 2)

Disease: Disturbance of consciousness
UMLS: C0234428
